Gene set: PMC4682820-pgen.1005734.s014.xls-STAT3 targets-Unnamed 0 STAT3
Species: Homo sapiens
Database: Enrichr library Rummagene transcription factors
Study: PMC4682820
Set type: gene sets mined from supplementary tables of open-access papers
Resource: https://rummagene.com/

Genes (46):
ANKRD46, BCL3, BCL6, BIRC3, CD59, CTSB, CXCL1, CXCL2, CXCL3, CYBC1, DTL, DUSP23, EFNA1, EIF1, EPAS1, FLOT1, G0S2, GBP1, GBP2, GBP3, IRF2BP2, IRF9, KCNJ15, KLF9, LEPROT,
LRG1, MNDA, MVP, NAMPT, NDRG1, NFIL3, NFKBIZ, NNMT, PDZK1IP1, PGS1, PYHIN1, RUNX1, SHC1, SOCS3, SOD2, STAT3, TM4SF1, TNFRSF1A, UBE2D3, VRK3, ZNF473
